# BUB1

Organism: Homo sapiens
Source: Harmonizome dataset Kinase Library Serine Threonine Kinome Atlas
Set type: kinase
Association: substrate-kinase associations from high-thorughput phosphoproteomics data
Measurement: protein phosphorylation by PSPA

BUB1 mitotic checkpoint serine/threonine kinase. This gene encodes a serine/threonine-protein kinase that play a central role in mitosis. The encoded protein functions in part by phosphorylating members of the mitotic checkpoint complex and activating the spindle checkpoint. This protein also plays a role in inhibiting the activation of the anaphase promoting complex/cyclosome. This protein may also function in the DNA damage response. Mutations in this gene have been associated with aneuploidy and several forms of cancer. Alternate splicing results in multiple transcript variants. [provided by RefSeq, Jul 2013] (NCBI Entrez Gene Database, 699)

Genes (100):
MAD1L1, NCF4, TNK1, KIAA1671, SON, SMAP1, KMT2D, DNM2, ELF1, SRSF1, SRSF2, CASP3, PPP1R11, TTN, CSNK1E, MTA1, GPI, TRA2A, RBMX, MYOM2, KSR1, ARHGAP35, ARHGAP39, CACNA1B, AKAP5,
GMEB1, MAPK7, MYPN, CCNL1, PEA15, BNC1, TRPC1, PIP5K1A, UBN2, BCL11B, GRAMD1B, METAP2, STRN4, TOR1AIP1, WASHC2C, WASHC2A, STXBP5, ZNF574, CENPA, MYOF, PPME1, PHLDB1, POLR1G, SETX, CD2AP,
TCOF1, CARHSP1, PCM1, SIAH1, NFATC1, CHERP, TBXA2R, ANKRD33B, MIDEAS, RARA, RB1, NCAPH2, PLEKHF1, CAMSAP1, PHACTR4, PHACTR2, OGFR, FHOD1, ITCH, SYT6, PCNP, MARK2, NHSL3, ZNF511, DDB2,
SPATA31H1, CDC26, KCNK12, BPTF, LPP, FBRS, CPAP, FTSJ3, CLCN7, DBN1, KIF23, RBM12B, CELSR3, BIN2, APC, BRD4, SRRM2, DYNC1LI2, GNA13, LSR, RAP1GAP2, INCENP, ZC3H3, ABCD3, MAGED2
